Transcription factor: ZNF512B (zinc finger protein 512B)
Species: Homo sapiens
Database: ChEA3 tissue library, breast
Content: genes co-expressed with the factor in samples of this tissue

Co-expressed genes (300):
PRPF6, ABCA2, CACNG4, NPEPL1, RXRA, MAZ, ULK1, LLGL2, PIEZO1, ZNF687, SMARCD2, NELFCD, PPP1R37, LSM14B, PCNX3, BCAS3, CYB561, BRF1, CHMP1A, INPPL1, ZNF768, DIDO1, SH3GLB2, GMEB2, SPATA2L,
TBX2, PRRC2B, DRC4, PTPA, ESRP2, SEMA4C, DYNLL2, ADRA2C, PACS2, THEM6, TSEN54, CERS2, ZNF316, CNNM3, EDC4, PRRT3, POMT1, KRT18, AKT1, FBP1, IQCE, PIAS3, DYNC2I2, RAB15, NHSL3,
RNF31, KRT8, ABHD16B, EEIG1, CXXC5, ZC3H4, SS18L1, PI4KB, ANAPC2, FOXA1, ATP9A, CGN, MKS1, UCK1, MYH14, TCEA2, RAI1, EEF1A2, GATA3, FBXL19, KRT80, STX16, ZNF48, GNAS, RAB11FIP3,
PPP4C, PPP1R26, OGFR, MTA1, TBC1D10B, NRCAM, PFKL, RABL6, TAOK2, RHBDF1, UCKL1, GET4, TARBP2, FTSJ3, PLCG1, EIF3C, SLC9A2, DDX42, HEATR6, SAMD10, ZER1, ZBTB42, CDC42BPB, UPK2, TAF4,
RARG, AJM1, SPTSSB, AMDHD2, UNC45A, TBC1D9B, N4BP3, OSR2, SULF2, GSE1, ARHGEF16, PPP1R13B, CENPB, ZNF646, DBNDD1, MBTPS1, VAV2, APH1A, ZNF467, UBN1, DCAF7, ANGEL1, FAM234A, SETDB1, CDC42BPG,
CLDN9, MAN1B1, CDC50B, HCN2, PWWP2B, GRB2, PACS1, SGSM2, CBFA2T3, TM7SF2, CUL7, APPBP2, CDH24, TCF25, RNF40, USP32, UPK3B, ARFGAP2, NECTIN2, KRT19, DHX38, RBBP8NL, SNAPC4, GTF3C1, ADRM1,
ANXA9, NUMA1, CAMSAP3, EHMT1, PRMT6, BCL9L, SLC2A4RG, RPS6KB1, FNDC10, GID8, NPDC1, UNK, TRIM37, CACNA1H, CELSR2, PCDHA11, ZNRF1, UBTF, ARRDC1, DSCAM, PSMD6, PPDPF, KIF22, SSH3, INTS1,
RNF224, FBRS, ZNF629, DNAJC5, CDK5RAP3, STX16-NPEPL1, LPCAT1, SPATA2, LIG1, RAB40C, SAPCD2, GRIN1, CDH1, ROGDI, PKD1P1, RNF223, YTHDF1, PAK4, DHX40, NINL, LRSAM1, CNNM4, TRMT61A, SLC4A2, GIGYF1,
MCM3AP, CIZ1, PATZ1, HDHD3, RTEL1, CLDN3, CCDC85C, NR2F2, TFAP2C, MTMR4, OBSL1, PLPPR2, EXOC3, TNRC18, STARD10, NEURL4, GRK2, TSPAN15, DOLPP1, FAM120AOS, CEP170B, MSX2, XRCC3, VAPB, CACFD1,
MED22, IPO4, DPP3, TOM1L2, NACC1, CRIP2, MCRS1, TAF6L, GREB1, IRS1, HIP1R, DNASE1L2, CORO1B, DNPEP, REPIN1, FAAH, DDX23, TUT1, TAF1C, RNF44, TJP3, AP1G2, RAB17, RUSF1, IFT122,
CTU2, ARFGAP1, RP4-583P15.15, PTOV1, TELO2, ERBB3, TMEM205, MYO5C, EMP2, ZNF786, FAM174B, WDR6, CRAMP1, SEZ6L2, ALDH5A1, GLYR1, PPM1D, AAMP, U2AF2, SLC25A29, ZDHHC12, SLC29A2, WDR5, SYTL2, SLC12A9,
PSMC5, ADAMTS19, JUP, HSPB1, SCRIB, RCC2, STRADA, TLK2, CUEDC1, RNF208, SULT2B1, ALDOA, ZNF213, CLTC, LDOC1, SAMD1, ISOC1, WDR24, TPD52L2, INO80E, SYNE4, PIK3R2, DPH7, EPS15L1, MAU2
